meiotic spindle midzone assembly (GO:0051257)
Homo sapiens, miEAA, GO Annotations indirect mature

microRNAs (58):
hsa-let-7a-2-3p hsa-let-7g-3p hsa-miR-135a-3p hsa-miR-142-3p hsa-miR-181a-5p hsa-miR-181b-5p hsa-miR-181c-5p hsa-miR-181d-5p hsa-miR-182-5p hsa-miR-183-3p hsa-miR-185-5p hsa-miR-216a-5p hsa-miR-219a-2-3p hsa-miR-219b-3p hsa-miR-24-1-5p hsa-miR-24-2-5p hsa-miR-25-3p hsa-miR-299-3p hsa-miR-3123 hsa-miR-3148 hsa-miR-32-5p hsa-miR-3622b-5p hsa-miR-363-3p hsa-miR-367-3p hsa-miR-3919
hsa-miR-423-3p hsa-miR-4282 hsa-miR-4306 hsa-miR-4428 hsa-miR-4452 hsa-miR-4467 hsa-miR-4470 hsa-miR-4491 hsa-miR-4536-5p hsa-miR-4644 hsa-miR-4657 hsa-miR-4668-5p hsa-miR-4756-3p hsa-miR-5003-5p hsa-miR-520d-5p hsa-miR-524-5p hsa-miR-548aj-5p hsa-miR-548f-5p hsa-miR-548g-5p hsa-miR-548u hsa-miR-548x-5p hsa-miR-554 hsa-miR-5584-5p hsa-miR-5681b hsa-miR-5683
hsa-miR-6750-5p hsa-miR-6770-3p hsa-miR-6822-5p hsa-miR-6847-3p hsa-miR-7161-5p hsa-miR-92a-3p hsa-miR-92b-3p hsa-miR-9500
